Organism: Gallus gallus
Source: Gene Ontology annotations
Aspect: biological process
Evidence codes: IEA electronic annotation

Genes annotated directly (1):
- FBXO2 (F-box protein 2): involved in, IEA

GO term: regulation of protein catabolic process at postsynapse, modulating synaptic transmission
Any process that modulates synaptic transmission by regulating a catabolic process occurring at a postsynapse.
Identifier: GO:0099576
Parent terms: is a regulation of protein catabolic process; is a postsynaptic modulation of chemical synaptic transmission
